Organism: Homo sapiens
Source: ChEA3 tissue library, breast
Content: genes co-expressed with the factor in samples of this tissue

Co-expressed genes (300):
MTCL1P1, IL17A, SLC2AXP1, RP11-346J10.2, RPL7L1P7, CEACAMP1, CTB-83J4.3, RP11-750I4.2, ARAFP1, LINC00265-3P, RP11-101E5.2, AC009892.5, RP11-524L6.3, DUSP12P1, HCG19P, RP11-529O20.2, EIF4E2P1, CTC-459F4.7, IGHVII-51-2, CTD-2230M5.3, MLN, POLD2P1, RP11-104D21.1, CDRT15P5, RFPL4AP5,
RP11-109N23.1, SLC25A1P3, RP11-467P22.5, CER1, TRBV5-8, OR4B2P, SMIM23, CRYGA, RP11-107P7.2, NUTF2P2, RP11-612J15.3, RP13-225O21.5, SSU72L3, AC024082.3, AC079325.5, AC007253.1, AC097359.2, ARHGAP9, RP11-419N10.5, FERD3L, RP11-149P14.1, RTL3, VN1R34P, OR4C15, CENPVL3,
UBL5P3, CTB-47B8.5, OR4A13P, EIF4BP1, RP11-60C6.5, BRD7P5, RPSAP6, CCNL2P1, PHLDB3, ACTN4P1, TRBV12-2, RP3-388M5.8, UTF1, RP11-61D1.3, NOS2P2, EEF1GP6, CST8, OR2A15P, KRTAP13-5P, AC008984.5, TFAP2E, AKAP14, AC105052.1, TPMTP4, RP11-455J15.1,
PRSS44P, AL591704.9, RP11-448N11.1, SSU72L4, RP11-713P14.1, SPATA31A6, FAM86GP, RP11-656A10.1, OR1AA1P, OR52E3P, KRT16P1, ELOCP23, NUTF2P6, CPXCR1, RP11-983C2.1, CTD-2526L21.2, ANKRD34B, OR4F8P, GOLGA8UP, CTB-52I2.3, INSYN2B, HMGN2P41, RP11-7G12.2, INCA1, RP11-241N4.2,
RP11-185N2.1, RP11-109N23.6, DEFB135, POLR2J2, RP11-82K18.2, OR10G9, UNC93A, GS1-466O4.5, CTC-457E21.4, RPL7P52, SLAMF6P1, DEFA11P, RBMX2P1, GUSBP8, VN1R8P, RP11-493E3.2, CTC-457E21.5, PSMA8, GOLGA8G, RP11-169D4.3, OR2J4P, TTC24, RP11-701B6.1, RP11-524L6.2, RP11-25J3.2,
RP11-40H20.5, BIN2P2, RP11-98L5.4, AC083760.1, RPS10P21, ACP7, RPL21P8, XIRP1, RP11-1259L22.2, MRPL51P2, GOLGA8F, OR4C16, RP11-123M21.2, IGHV8-51-1, RETREG2, PPP1R2C, XXBAC-BPGBPG34I8.1, RP11-795H16.2, ZNF733P, NAT8, OR5AO1P, ARL2BPP4, ATP5PBP2, CH17-60O17.1, RPL7P61,
RP5-890O15.3, SLC25A1P1, HMGB1P48, KRT18P60, RP11-451H23.2, RPL7P40, HNRNPA1P45, RP11-45P15.2, KLF8P1, HNRNPA3P13, ELK1, RP11-588H23.5, IFNA17, NPM1P28, RP11-476B13.2, RP11-229P13.27, RP11-272L13.2, KRT16P3, RBMXP2, IFNL3P1, DEFB108C, FAM187B, NTF6G, RPS15AP34, HEXIM1,
AC093698.1, MTND1P22, RP5-849H19.2, CTD-2331H12.5, AC005477.1, AC004953.1, RP11-684B2.5, BCO1, HCFC2P1, RP11-136I13.2, ADAM20, CTD-3116E22.6, KRT8P1, RP11-479F13.1, RP11-346J10.3, GRM5, IGHV3-52, RP11-134L4.2, CXXC1P1, LCORL, RP11-132J14.3, RPLP0P11, RP11-429H5.1, VN1R9P, TIMP4,
SENP3, SAP18P1, RP11-144A16.3, AC092835.2, APLNR, RP11-327P2.7, SPDYE7P, ZNF771, ARRB2, RP3-432I18.1, OR11K1P, RP4-597N16.1, ISL1, CTD-2021A8.3, PAICSP5, DCDC2C, KNDC1, CTRC, PRSS45P, TCL1B, HIGD1AP4, IGHV3-50, RP11-355K23B.1, ATP5MGP4, JUND,
KCNG1, DACH2, CACNA1S, FOXN1, OPRL1, RP11-101E19.7, LY6G5C, LPA, RP11-74D3.2, OR1L4, RP11-706C16.13, RP1-232L24.2, PRAMEF27, RP11-107P7.6, ALAS1, SLC25A5P6, PRSS42P, RP11-744K17.3, CTD-2325K12.1, LL0XNC01-39B3.1, CTD-2026D20.3, UNC93B4, FAM86LP, VWA2, RP11-1152B5.1,
RPL21P126, HCG27, TRBV7-8, CGB3, RP11-380N8.6, IGHV3OR16-13, CTD-2313N18.8, RP11-864J10.2, EMX1, RP11-347H15.1, RP11-139F4.2, RP11-560O20.1, C2orf69P4, RP11-296L22.7, AC011290.5, RP11-483E23.4, RP11-736G13.2, PNPT1P1, KRTAP4-6, CTC-235G5.2, MRPS21P7, CALHM5, IMMP1LP1, TMPRSS11BNL, KIF26B,
RP11-267D19.2, GIP, RP11-133K1.1, TRBV10-1, TLCD5, RPS3AP49, DUSP15, TUBB4BP7, TRIM75, KLF18, SPATA31A7, OR51H2P, AC090286.2, POP4, BCAP31P1, TNPO1P3, PRSS57, RP11-609L23.2, OR2AI1P, DUX4L45, ISX, RIN3, OR2A12, RP1-272E8.2, TPT1P12

Transcription factor: FOXS1 (forkhead box S1)
